methionine transport
Canis lupus familiaris, Gene Ontology annotations

The directed movement of methionine, 2-amino-4-(methylthio)butanoic acid, into, out of or within a cell, or between cells, by means of some agent such as a transporter or pore.

Identifier: GO:0015821
Parent terms: is a sulfur amino acid transport; is a amino acid transport
Aspect: biological process
Evidence codes: IEA electronic annotation

Genes annotated directly (3):
- SLC7A5 (solute carrier family 7 member 5): involved in, IEA
- SLC43A2 (solute carrier family 43 member 2): involved in, IEA
- SLC3A2 (solute carrier family 3 member 2): involved in, IEA
